Phenotype: metal resistance: increased (copper(2+))
Species: Saccharomyces cerevisiae S288C
Database: Saccharomyces Genome Database phenotype annotations
Parent terms: is a metal resistance: increased

Genes whose perturbation gives this phenotype (6):
- RPB3 (DNA-directed RNA polymerase II core subunit RPB3): conditional, classical genetics, terminator readthrough mutation PMID:41126477
- YCR102C (uncharacterized protein): overexpression, classical genetics PMID:31374572
- YVC1 (Yvc1p): null, systematic mutation set PMID:27094270
- YPK9 (putative acid anhydride hydrolase): null, classical genetics, slightly resistant PMID:19182805
- CNB1 (calcineurin regulatory subunit B): null, systematic mutation set PMID:27094270
- YAP1 (DNA-binding transcription factor YAP1): null, systematic mutation set PMID:27094270
